protein homodimerization activity
Schizosaccharomyces pombe, Gene Ontology annotations

Binding to an identical protein to form a homodimer.

Identifier: GO:0042803
Parent terms: is a identical protein binding; is a protein dimerization activity
Aspect: molecular function
Evidence codes: IEA electronic annotation; IPI physical interaction; ISS sequence or structural similarity

Genes annotated directly (3):
- gsa1 (glutathione synthetase large and small subunit Gsa1): enables, ISS
- hem13 (coproporphyrinogen III oxidase): enables, ISS
- sry1 (serine racemase Sry1): enables, IPI with sry1 PMID:19640845

Genes annotated directly: enables, IEA (5):
- gpd1 (glycerol-3-phosphate dehydrogenase Gpd1)
- gpd2 (glycerol-3-phosphate dehydrogenase Gpd2)
- mge1 (GrpE domain-containing chaperone mge1)
- taz1 (telomere length regulator)
- tbf1 (DNA-binding factor Trf1)
